Gene set: XYLT1-CDG ORPHA:370930
Species: Homo sapiens
Database: Enrichr library Orphanet Augmented 2021
Set type: genes associated with a disease
Resource: http://www.orphadata.org/

Genes (101):
- AFF2 (ALF transcription elongation factor 2)
- IL10RA (interleukin 10 receptor subunit alpha)
- AKNA (AT-hook transcription factor)
- PRDM2 (PR/SET domain 2)
- IKZF1 (IKAROS family zinc finger 1)
- FMNL3 (formin like 3)
- CYRIA (CYFIP related Rac1 interactor A)
- PRKCB (protein kinase C beta)
- ITGA4 (integrin subunit alpha 4)
- FGR (FGR proto-oncogene, Src family tyrosine kinase)
- NLRP1 (NLR family pyrin domain containing 1)
- TRANK1 (tetratricopeptide repeat and ankyrin repeat containing 1)
- WIPF1 (WAS/WASL interacting protein family member 1)
- HECA (HECA ribonucleoprotein granule regulator)
- LDLRAD4 (low density lipoprotein receptor class A domain containing 4)
- KCNA3 (potassium voltage-gated channel subfamily A member 3)
- WDFY4 (WDFY family member 4)
- RUBCNL (rubicon like autophagy enhancer)
- CYTIP (cytohesin 1 interacting protein)
- ARHGEF6 (Rac/Cdc42 guanine nucleotide exchange factor 6)
- ADA2 (adenosine deaminase 2)
- PREX1 (phosphatidylinositol-3,4,5-trisphosphate dependent Rac exchange factor 1)
- PLEK (pleckstrin)
- SYT11 (synaptotagmin 11)
- CCND2 (cyclin D2)
- PPP1R16B (protein phosphatase 1 regulatory subunit 16B)
- TSPAN32 (tetraspanin 32)
- SLA (Src like adaptor)
- PLEKHO1 (pleckstrin homology domain containing O1)
- RIPK3 (receptor interacting serine/threonine kinase 3)
- PDE4B (phosphodiesterase 4B)
- AIF1 (allograft inflammatory factor 1)
- SNX29 (sorting nexin 29)
- SH2D3C (SH2 domain containing 3C)
- HACD4 (3-hydroxyacyl-CoA dehydratase 4)
- ARHGAP9 (Rho GTPase activating protein 9)
- TSPOAP1 (TSPO associated protein 1)
- DOCK2 (dedicator of cytokinesis 2)
- IFFO1 (intermediate filament family orphan 1)
- GALC (galactosylceramidase)
- PIK3R5 (phosphoinositide-3-kinase regulatory subunit 5)
- INTS6L (integrator complex subunit 6 like)
- HCLS1 (hematopoietic cell-specific Lyn substrate 1)
- TLE4 (TLE family member 4, transcriptional corepressor)
- PTPRC (protein tyrosine phosphatase receptor type C)
- ZEB2 (zinc finger E-box binding homeobox 2)
- PLXNC1 (plexin C1)
- CD4 (CD4 molecule)
- IRAG2 (inositol 1,4,5-triphosphate receptor associated 2)
- ELMO1 (engulfment and cell motility 1)
- ATP10A (ATPase phospholipid transporting 10A (putative))
- DOCK10 (dedicator of cytokinesis 10)
- CELF2 (CUGBP Elav-like family member 2)
- IL16 (interleukin 16)
- FGL2 (fibrinogen like 2)
- SLC8A1 (solute carrier family 8 member A1)
- CACNA1C (calcium voltage-gated channel subunit alpha1 C)
- POU2F2 (POU class 2 homeobox 2)
- RFTN1 (raftlin, lipid raft linker 1)
- PDE1B (phosphodiesterase 1B)
- CSF2RB (colony stimulating factor 2 receptor subunit beta)
- CD300A (CD300a molecule)
- GYPC (glycophorin C (Gerbich blood group))
- RASAL3 (RAS protein activator like 3)
- MYO1F (myosin IF)
- APBB1IP (amyloid beta precursor protein binding family B member 1 interacting protein)
- SATB1 (SATB homeobox 1)
- RASGRP2 (RAS guanyl releasing protein 2)
- TCF4 (transcription factor 4)
- NHSL2 (NHS like 2)
- IRAG1 (inositol 1,4,5-triphosphate receptor associated 1)
- GAS7 (growth arrest specific 7)
- PTPRO (protein tyrosine phosphatase receptor type O)
- TRIM22 (tripartite motif containing 22)
- PLCB2 (phospholipase C beta 2)
- PIK3R1 (phosphoinositide-3-kinase regulatory subunit 1)
- RIPOR2 (RHO family interacting cell polarization regulator 2)
- GNG2 (G protein subunit gamma 2)
- CD53 (CD53 molecule)
- NCKAP1L (NCK associated protein 1 like)
- SASH3 (SAM and SH3 domain containing 3)
- MICAL1 (microtubule associated monooxygenase, calponin and LIM domain containing 1)
- PARVG (parvin gamma)
- RASA3 (RAS p21 protein activator 3)
- HRH2 (histamine receptor H2)
- EVI2A (ecotropic viral integration site 2A)
- LCP2 (lymphocyte cytosolic protein 2)
- ERMN (ermin)
- XYLT1 (xylosyltransferase 1)
- RASSF2 (Ras association domain family member 2)
- EPHB6 (EPH receptor B6)
- TAGAP (T cell activation RhoGTPase activating protein)
- PLEKHO2 (pleckstrin homology domain containing O2)
- RASA4 (RAS p21 protein activator 4)
- ZNF154 (zinc finger protein 154)
- TNFRSF1B (TNF receptor superfamily member 1B)
- DOCK11 (dedicator of cytokinesis 11)
- TRPV2 (transient receptor potential cation channel subfamily V member 2)
- FLI1 (Fli-1 proto-oncogene, ETS transcription factor)
- HVCN1 (hydrogen voltage gated channel 1)
- GBGT1 (globoside alpha-1,3-N-acetylgalactosaminyltransferase 1 (FORS blood group))
